Transcription factor: JUN (Jun proto-oncogene, AP-1 transcription factor subunit) (part 11 of 11)
Species: Homo sapiens
Database: UniBind robust binding sites
Method: ChIP-seq peaks with a well-placed motif match, within 1000 bases of a transcription start site; from most of the collection's experiments

Genes with a site, most supported first, continued:
CYP26B1, ENSG00000289615, AC012366.1, NAT8, ENSG00000204872, LOC112268419, ENSG00000279181, KRT18P26, M1AP, LINC01293, GAPDHP57, ENSG00000168129, DUXAP1, ENSG00000213400, LINC01964, ENSG00000287628, MRPL35, REEP1, LINC01943, MIR4436A, LOC107985911, AC027612.5, ENSG00000232594, ENSG00000233275, ADRA2B,
DUSP2, ANKRD23, ENSG00000204670, ENSG00000235833, ENSG00000270699, ENSG00000204637, RFX8, LINC01870, IL1R1-AS1, IL36R, ENSG00000205716, IL18R1, SLC9A4, ENSG00000234177, AC108058.1, AC108868.1, LINC01885, SULT1C5P, GMCL1P2, ACTR1AP1, AC108463.3, FBLN7, ENSG00000289035, ENSG00000225398, PGM5P4-AS1,
AC110769.1, AC016721.1, LINC01956, C1QL2, SCTR, AC018866.1, TFCP2L1, RNU6-259P, CYP27C1, RNU4-48P, ZFP91P1, POTEE, ENSG00000285819, MTND5P23, AC093787.2, RNU6-579P, RNA5SP104, TMEM163, ENSG00000287463, G3BP1P1, MIR128-1, MANEALP1, AC114763.2, LINC02631, AC092620.2,
NXPH2, AC079793.1, QTMAN-AS1, ENSG00000232606, ENSG00000287115, AC023128.1, ENSG00000281469, ENSG00000281772, ENSG00000232238, ENSG00000228848, ENSG00000289474, LYPD6B, LYPD6, AC104777.2, CACNB4, ENSG00000283228, FMNL2, ENSG00000213197, ENSG00000270776, RPRM, GALNT13-AS1, RNA5SP107, LINC01876, AC074099.1, AC096589.1,
ACVR1C, AC005042.2, RNU6-580P, MIR6888, LINC02478, TBR1, SLC4A10, AC062022.2, FIGN, RNA5SP111, CSRNP3, B3GALT1-AS1, MYO3B-AS1, ERICH2, ENSG00000234350, AC007405.4, ENSG00000288958, ENSG00000289413, AC104088.3, ENSG00000230104, LOC100289479, OLA1, LINC01305, SP9, AC010894.3,
RPS15AP14, HOXD3, PPIAP67, MIR1246, RNU6ATAC14P, ENSG00000225808, MIR3128, AC019080.5, LOC124906145, RNU5E-9P, MIR4437, ENSG00000289389, CERKL, AC093639.3, ZNF804A, LOC105373780, FAM171B, ENSG00000224063, ENSG00000226553, ENSG00000231739, LINC01090, COL3A1, AC133106.1, NEMP2, NEMP2-DT,
AC067945.4, ENSG00000274845, AC010983.1, RN7SL820P, BOLL, PLCL1, AOX1, ENSG00000284084, AOX2P, RNA5SP115, AC007283.1, MTND5P25, CATSPERT, ENSG00000241790, CDK15, RNU6-440P, LOC729532, PPIAP68, ENSG00000277502, ADAM23, AC010731.2, ENSG00000231653, MIR3130-2, MIR3130-1, MIR2355,
CRYGEP, CRYGD, H3P9, ERBB4, AC093865.1, ENSG00000289002, LOC102724849, MREG, PECR, TMEM169, LINC01280, RNA5SP120, TNP1, TNS1-AS1, CYP27A1, MIR3131, SLC23A3, MIR153-1, LOC105373888, ENSG00000231802, MIR4268, MIR5702, SCYGR10, AC064853.1, ENSG00000203387,
SLC16A14, RNU6-451P, ENSG00000283202, GPR55, C2orf72, HTR2B, MIR4777, ENSG00000251485, ENSG00000230122, ENSG00000275157, AC068134.2, SNORC, INPP5D, AC013726.1, ENSG00000242366, ENSG00000232690, ENSG00000278593, IQCA1-AS1, LOC105373953, MLPH, ENSG00000289261, ENSG00000288857, ESPNL, ERFE, LINC01107,
ENSG00000234279, AC023787.1, COPS9, OTOS, AC093585.1, GAL3ST2, SLC52A3, ANGPT4, SIRPG-AS1, ENSG00000226644, ENSG00000286022, AL121899.4, TMEM239, PCED1A, VPS16, ENSG00000288577, LINC01730, AL121781.1, RPS4XP2, PRND, ENSG00000231071, AL121890.4, LINC00654, LRRN4, BMP2,
MIR8062, AL353612.1, ENSG00000243961, AL161938.1, RN7SL864P, AL049794.2, ENSG00000218902, OVOL2, AL160411.1, AL121761.1, LINC00237, AL121759.1, LINC01432, LOC105372564, ENSG00000279447, CST12P, CST9, AL121894.2, CST4, CST1, CST5, ENSG00000232200, ENSG00000274173, AL035252.5, RN7SL594P,
ENSG00000236542, VN1R108P, MIR663A, ENSG00000282842, DEFB115, RNA5SP480, DEFB122, HM13-IT1, ABALON, RNU1-94P, XKR7, ENSG00000226239, AL049539.1, AL034550.1, ENSG00000286311, LOC101929698, C20orf203, ENSG00000228958, RPS2P1, AL035458.2, AL109824.1, ENSG00000225336, MIR499A, MIR499B, ENSG00000242507,
ENSG00000222460, ENSG00000219608, ENSG00000232406, AAR2, ENSG00000228234, AL391095.1, LOC124904974, AL023803.2, SNHG35, RNU2-52P, AL031667.3, LOC124900463, ENSG00000288843, RN7SKP100, ENSG00000237555, RNU6-743P, RNU6-1251P, LINC01728, AL035447.1, GDAP1L1, ENSG00000168746, CCN5, PABPC1L, WFDC12, ENSG00000289172,
NDUFB4P10, AL031663.3, WFDC2, WFDC6, ENSG00000291238, EPPIN, SLC12A5, SLC12A5-AS1, LOC124904917, AL133520.1, GAPDHP54, ENSG00000239783, SULF2, ENSG00000237423, AL137078.2, ENSG00000226284, ENSG00000290421, KCNB1, ENSG00000231265, RN7SL636P, LINC01429, RNU6-347P, ENSG00000287511, ENSG00000233347, AL391097.1,
ENSG00000259723, ENSG00000241721, CBLN4, AL139824.1, MIMS2, ENSG00000228601, FAM209B, RNU6-929P, AL157414.4, RBM38, ZBP1, AL354984.1, GNAS-AS1, ENSG00000274491, ENSG00000275069, PHACTR3, CDH26, ENSG00000176659, ENSG00000228340, MIR548AG2, HRH3, LAMA5, LOC105372710, AL357033.1, NTSR1,
ENSG00000223669, SLC17A9, BHLHE23, ENSG00000225978, HAR1B, ENSG00000274915, AL096828.5, MIR3196, FLJ16779, CHRNA4, LOC100130587, KCNQ2, ABHD16B, C20orf204, AC079801.1, ENSG00000279579, RBMX2P1, ENSG00000280082, NEK4P1, RN7SL163P, AP000432.1, ENSG00000244676, ENSG00000229336, ENSG00000231136, RNU2-55P,
AP000477.2, AP000233.2, LINC00515, ENSG00000231236, LINC01695, LINC00189, AP000240.1, ENSG00000232118, KRTAP20-4, ENSG00000238257, ENSG00000234107, USF1P1, RPS5P3, ENSG00000249209, LINC01436, LOC105369306, ENSG00000226054, CLDN14, LOC105369308, RNU6-696P, AP001407.1, ENSG00000238141, B3GALT5-AS1, PCP4, DSCAM,
AP006748.1, PCSEAT, AP001619.2, UMODL1, RNA5SP492, TFF3, TFF2, TMPRSS3, UBASH3A, AP001625.1, LRRC3, LRRC3-DT, KRTAP10-2, KRTAP12-2, LINC00334, LOC124905040, BX322557.1, COL18A1-AS2, ENSG00000253481, ENSG00000236325, ENSG00000232305, SLC25A18, AC016026.2, ENSG00000235617, TUBA8,
GP1BB, MIR3618, MIR1306, CCDC188, ENSG00000285314, TOP3B, IGLV5-45, AC244250.4, LOC124905170, RPS10P30, ENSG00000227755, C22orf15, AC253536.6, ADORA2A, AP000355.1, AP000356.1, AP000356.2, LOC105372969, ENSG00000285690, IGLL3P, CRYBA4, LINC02554, EMID1, ENSG00000248751, SEC14L6,
ENSG00000225774, ENSG00000288153, MORC2-AS1, ENSG00000275307, PLA2G3, ENSG00000214125, ENSG00000254835, RNA5SP496, AL096701.3, RFPL3S, Z95114.1, APOL4, NCF4, RN7SL385P, ENSG00000278948, SOX10, MIR4534, AL021707.1, AL022318.1, APOBEC3G, APOBEC3H, SNORD83A, ENSG00000229999, ENSG00000272834, RPL4P6,
ENSG00000289292, RNU6-375P, RNU6-476P, SEPTIN3, RN7SKP80, Z82214.1, LINC01639, EFCAB6, EFCAB6-DT, PNPLA5, AL031595.2, RPL6P28, MIR1249, FBLN1, MIR4762, ENSG00000197182, PPARA, FP325332.1, PKDREJ, TTC38, LINC00898, EPIC1, ENSG00000232897, LOC124905142, LOC105377205,
AL022328.3, MAPK11, KLHDC7B-DT, RNU6-409P, ACR, LOC105373100, AC087428.1, ENSG00000253049, MRPS10P2, ENSG00000275981, SSUH2, AC018809.2, AC022007.1, ENSG00000224771, AC018495.1, CAND2, AC034198.2, LINC00620, WNT7A, VN1R20P, ENSG00000268279, AC090952.2, FAM194C, AC087591.1, SH3BP5-AS1,
COLQ, RN7SL4P, DAZL, BALR6, ZNF385D, RNU6-788P, RNA5SP125, ENSG00000213871, RPS20P15, CIAO2AP1, RBMS3-AS2, ENSG00000199927, LOC124906377, AC096921.2, GPD1L, TRIM71, SUSD5, AC126118.1, SLC22A14, SCN10A, ENSG00000284669, CCR8, AC092058.1, MYRIP, RN7SL411P,
AC122683.1, CCK, AC018358.1, VIPR1, AC006059.4, ZKSCAN7, AC124045.1, ENSG00000236869, AC098649.1, XCR1, ENSG00000251967, ENSG00000238013, PTH1R, MYL3, BLVRBP1, ENSG00000236409, ENSG00000280173, ENSG00000229759, CCDC51, TMA7, MIR711, AC141002.1, SLC25A20, AC137630.4, QARS1,
AC121247.1, AMT, ENSG00000232352, HYAL1, LOC101928965, IQCF5, PCBP4, ENSG00000280003, ENSG00000173366, PPP2R5CP, RNU6-856P, SNORD19C, SNORD19B, SNORD38C, CACNA2D3-AS1, LRTM1, ENSG00000240708, LOC124909383, DNAH12, AC119424.1, AC138057.1, RNU2-10P, FEZF2, ENSG00000240359, C3orf49,
PSMD6-AS2, LINC02040, MAGI1-AS1, LRIG1, RNU6-281P, FOXP1-AS1, RN7SL271P, RNU1-62P, GXYLT2, EBLN2, PDZRN3, ENSG00000278934, LINC02047, RNU2-28P, AC129807.1, TMEM183AP5, LINC02025, LINC00971, RNU6-1129P, LINC02070, HTR1F, LOC105377198, RNU6-712P, ENSG00000234629, LINC00879,
RNU6-1094P, EPHA6, LOC124909397, ARL6, OR5AC1, ENSG00000232535, ENSG00000244153, MIR548AB, ENSG00000214405, GUCA1C, MORC1, AC063923.2, ENSG00000244561, AC117430.1, TAGLN3, LOC105374042, CD200, LINC02042, SIDT1, ZDHHC23, AC128687.2, DRD3, ENSG00000243276, IGSF11, PLA1A,
ENSG00000282950, STXBP5L, AC072026.2, SLC15A2, EIF4BP8, RNU6-143P, SLC12A8, MIR5092, SNX4, LOC105374312, ENSG00000284660, AC092903.2, ENSG00000289641, ENSG00000290035, LINC02016, LINC01471, MIR6825, PODXL2, ENSG00000285600, AC080005.1, CFAP92, AC108673.3, EFCAB12, ENSG00000249846, ENSG00000249253,
RAB6B, C3orf36, SLCO2A1, RNU6-789P, LINC01210, CLDN18, ENSG00000242244, RBP1, CLSTN2, AC108727.1, RASA2-IT1, LRRC78P, AC018450.2, AC018450.1, ENSG00000244358, ZIC4, AGTR1, ANKUB1, LINC01998, MED12L, SETP11, P2RY13, AADACP1, ENSG00000250271, ENSG00000290514,
ENSG00000279305, ENSG00000239706, ENSG00000243675, ENSG00000241767, ENSG00000244321, ENSG00000231516, ENSG00000240033, AC007849.1, AC078795.1, LRRC34, LRRIQ4, ENSG00000244039, CLDN11, ENSG00000285218, LOC102724479, MTCO1P58, RPS27AP8, RPL8P4, NAALADL2, LINC01014, ENSG00000275163, RPL7L1P8, ENSG00000238837, AC092953.2, LAMP3,
HTR3D, LINC01840, ENSG00000234548, AHSG, AC092941.2, FLJ42393, OSTN-AS1, ENSG00000223812, ENSG00000237653, AC092966.1, ENSG00000232874, ENSG00000225742, AC046143.2, XXYLT1, AC233280.1, ENSG00000289747, ENSG00000225770, NCBP2-AS1, ENSG00000233487, ENSG00000289828, BDH1, RPL36P7, MIR922, ZNF876P, ENSG00000251535,
PCGF3-AS2, AC139887.5, ENSG00000215367, CTBP1-AS, MIR943, SPICP5, ENSG00000290180, ENSG00000248840, RN7SKP113, ENSG00000286176, MAN2B2, MIR4274, HTRA3, AC104825.1, AC105345.1, HMX1, LOC105369250, LOC105378242, ENSG00000284648, RNA5SP154, RAF1P1, RNA5SP156, LINC02360, AC092546.1, AC099550.1,
ENSG00000250243, MIR7978, ENSG00000249453, SEL1L3, ENSG00000248340, MIR4275, LOC100533708, ENSG00000286596, DTHD1, ENSG00000251438, AL136537.1, PGCKA1, ENSG00000288073, RNA5SP158, AC095057.3, AC095057.4, MIR4802, ENSG00000287182, PHOX2B, PHOX2B-AS1, ENSG00000250863, AC096586.1, GNPDA2, AC027271.1, AC104066.4,
ENSG00000250815, KIT, AC111194.1, RNU6-410P, KDR, ENSG00000280285, SPINK2, AC104790.1, ENSG00000288567, FTLP10, ENSG00000249956, FDCSP, ENAM-AS1, NPFFR2, UMLILO, INKILN, PPBPP2, EREG, BTC, PARM1-AS1, CXCL10, FAM47E-STBD1, HIGD1AP13, ENSG00000248408, LOC124900174,
RPSAP39, PRDM8, PRDM8-AS1, ENSG00000284516, LOC124900890, ENSG00000250325, ENSG00000270842, MIR4452, SLC10A6, ENSG00000251285, NAP1L5, ENSG00000248019, ENSG00000278151, MMRN1, AC105445.1, CCSER1, AC108067.1, UNC5C, ENSG00000271474, RNU6-1059P, ADH4, BDH2, TACR3, CXXC4-AS1, CXXC4,
AC004069.1, COL25A1, COL25A1-DT, ENSG00000250103, MIR302C, MIR302D, MIR302A, MIR302CHG, MIR302B, RPL32P13, ANK2-AS1, RNU1-138P, AC104779.1, TRAM1L1, ENSG00000288921, ENSG00000251463, ENSG00000230671, QRFPR, TRPC3, AC093591.2, ENSG00000248958, AC082650.1, AC082650.2, LINC02377, AC096763.1,
EEF1A1P35, LOC105377451, UCP1, RNF150, AC097658.2, FREM3, GYPE, ENSG00000285783, ENSG00000151611, LINC01095, POU4F2, ENSG00000280219, ENSG00000287292, ENSG00000251482, RNU6-1230P, SNORD73B, AC097375.5, AC080078.1, AC093599.1, FGB, LRAT, ENSG00000250910, MTCO1P9, ENSG00000251244, NPY5R,
RPL35AP12, MARCHF1, LOC100420385, ENSG00000250725, SPOCK3, RN7SKP188, ENSG00000229226, ENSG00000279384, RNU6-853P, LOC124900810, LINC02275, AC097534.1, HAND2-AS1, AC106895.1, LOC105377543, ENSG00000289179, AC020551.1, RN7SKP13, RNU2-34P, ENSG00000250636, ENSG00000249096, AC099343.2, TRPC6P7, CCDC110, ENSG00000249679,
AC108472.1, FAM149A, LTO1P1, AC107050.1, FAT1, ENSG00000250658, COPS3P1, AC122138.1, ENSG00000250053, CEP72, ENSG00000249650, ZDHHC11, TERLR1, ENSG00000279908, ENSG00000289075, AC025187.1, UBE2QL1, NSUN2, SRD5A1, ADCY2, RNU1-76P, AC116361.1, MIR4458, ENSG00000280369, ROPN1L,
ENSG00000250600, AC092336.1, ENSG00000280017, CTNND2, LINC02150, RNA5SP179, LINC02217, ENSG00000248337, ENSG00000249226, RNU6-358P, ENSG00000250914, ENSG00000215158, UGT3A2, RANBP3L, AC008957.2, RN7SL37P, ENSG00000248587, SELENOP, ENSG00000261604, EMB, AC008808.2, ENSG00000288539, FST, AC034238.3, ANKRD55,
RNA5SP184, PSMC1P4, HMGN1P17, ENSG00000248652, LOC100288510, RNU6-661P, HTR1A, AC010359.3, RPL21P55, LINC02242, LOC124900198, MARVELD2, ENSG00000250387, MIR4803, H2BL1P, AC008972.1, ENSG00000248942, LINC01333, LINC01331, ENSG00000278237, OTP, LINC01455, THBS4-AS1, ENSG00000248794, AC104118.1,
ENSG00000214853, AC016550.2, RNU6-606P, ENSG00000289462, AC008525.2, AC008799.2, ENSG00000251356, CCT7P2, ENSG00000278905, RPL7P18, AC008840.1, AC008906.1, LIX1, AC008883.1, ENSG00000251193, LOC105379100, LOC105379104, RN7SKP122, ENSG00000286882, TMEM232, CAMK4, ENSG00000249947, ENSG00000286839, HMGN1P15, CDO1,
ENSG00000248295, ENSG00000250678, FTMT, LOX, AC025465.3, SLC27A6, ENSG00000221562, ENSG00000235775, ENSG00000271128, MTCYBP18, MTND6P4, IL9, ENSG00000248351, AC109439.2, ENSG00000232174, SNORA74D, RN7SKP64, ENSG00000286403, AC008438.2, PCDHA6, AC005609.5, PCDHA10, PCDHB6, PCDHB16, ENSG00000279068,
PCDHB13, ENSG00000277795, PCDHGA2, PCDHGA7, PCDHGB4, PCDHGB5, PCDHGA10, AC005592.1, ENSG00000230789, GPR151, AC011352.1, AC011352.3, ENSG00000250346, SPINK14, SPINK6, MARCOL, ENSG00000251583, CD74, MYOZ3, ENSG00000250309, SLC36A3, AC011337.1, AC011374.1, SPARC, AC011374.2,
AC091962.1, HAND1, MIR3141, RNA5SP199, ENSG00000254163, ENSG00000253653, ENSG00000251405, LSM11, RNU2-48P, ENSG00000248626, ENSG00000223908, C1QTNF2, MIR3142HG, AC008456.1, ENSG00000254297, ENSG00000253660, ENSG00000279739, ENSG00000248222, DOCK2, INSYN2B, SNORA70J, RPL10P8, RPSAP71, ENSG00000253218, ENSG00000254328,
ENSG00000289493, RNA5SP200, ENSG00000289085, ENSG00000270839, AC139491.8, AC139493.2, SNCB, EIF4E1B, NSD1, RGS14, PFN3, PROP1, COL23A1, ZNF354A, ENSG00000274813, CCDC86P2, ZNF354B, ADAMTS2, LOC107986494, CBY3, ENSG00000253480, LOC102725231, OR2Y1, MIR8089, ENSG00000232999,
ENSG00000274855, AL391422.2, AL391422.3, AL359643.2, NRN1, MIR7853, MIR5683, AL031123.5, AL136361.1, ENSG00000219375, ENSG00000285216, AL138885.2, AL138885.3, LINC02522, TMEM14B, TMEM14B-DT, ENSG00000272162, GCM2, ENSG00000235051, AL357518.1, ADTRP, RN7SKP204, RNU6-793P, GMPR, AL137003.2,
ENSG00000286631, ENSG00000287483, ENSG00000233848, NGRNP4, AL031775.1, ASS1P1, KATNBL1P5, SLC17A4, U91328.2, H2AC7, ENSG00000282988, H3C6, H3C8, BTN2A2, GUSBP2, H1-5, H3C12, ENSG00000226314, NKAPL, PGBD1, GPX5, AL662791.1, OR2P1P, OR2G1P, ENSG00000230056,
ENSG00000251608, HLA-F-AS1, ENSG00000273340, HLA-H, TRIM31, MIR4640, AL662844.3, ENSG00000256851, TNF, ENSG00000227198, ENSG00000204422, ENSG00000255552, MIR6833, AGER, HLA-DRA, HLA-DQA1, HLA-DMB, HLA-DMA, ENSG00000248993, RPL32P1, HLA-DPA1, ENSG00000230313, COL11A2, LINC03223, PFDN6,
WDR46, MIR6834, LINC00336, KRT18P9, RPL7P25, SCUBE3, ENSG00000218749, LOC124900228, AL033519.5, ENSG00000288747, ENSG00000237719, ETV7, PANDAR, CPNE5, ENSG00000216412, KCNK17, KIF6, DAAM2-AS1, MOCS1, TUBBP9, TREML2, TREML4, ENSG00000278745, ENSG00000289216, PRPH2,
PTCRA, RN7SL403P, ENSG00000272170, CUL9, TTBK1, AL359813.2, ABCC10, MIR6780B, CAPN11, ENPP4, AL035701.1, MEP1A, MTMR9P1, DEFB133, ENSG00000230204, TIAL1P1, RPS15AP20, PKHD1, IL17F, ENSG00000270382, GSTA5, GSTA3, GCLC-AS1, KLHL31, COL21A1,
RNU6-626P, ENSG00000276576, MIR548U, ENSG00000218048, LOC124900229, ENSG00000227706, AL713998.4, ADGRB3, ENSG00000230910, LOC127898563, RPL37P15, B3GAT2, AL589935.3, AL035467.2, LOC100422453, RPS6P8, ENSG00000238156, ENSG00000218748, AL078599.2, LOC124900219, ENSG00000219702, DOP1A, PRSS35, ENSG00000230852, LOC100421093,
ENSG00000218561, ENSG00000111850, ENSG00000218698, ENSG00000220871, EPHA7, ENSG00000289081, ENSG00000289178, FUT9, FUT9-DT, RPS3P5, LOC100420742, AL590608.1, LIN28B-AS1, RPS24P12, RNU6-960P, KRT18P65, ENSG00000288916, MARCKS, HS3ST5, ENSG00000186743, VGLL2, ENSG00000287253, ROS1, ENSG00000272714, CLVS2,
AL591428.1, TRDN, NKAIN2, NCOA7-AS1, RNA5SP216, EEF1DP5, AL583803.1, ARG1, MIR548H5, MOXD1, VNN1, AL032821.1, ENSG00000218213, TCF21, ENSG00000278744, MYB, ENSG00000216519, AL023284.4, RNA5SP219, ENSG00000218499, LOC100129844, AL050338.1, LINC02941, ENSG00000288714, MIR3668,
LOC153910, ENSG00000229036, ZC2HC1B, RNA5SP222, ADGB-DT, PPP1R14C, ENSG00000201628, RNU6-813P, AL078582.1, RNA5SP223, MYCT1, ENSG00000217372, IPCEF1, ENSG00000288520, ENSG00000275419, LOC100421330, SNORD28B, AL355297.2, MIR4466, AL360169.2, AL360169.1, ENSG00000276413, RNU4ATAC18P, PNLDC1, ENSG00000274903,
AL590286.2, PACRG-AS3, AL137005.1, AL590302.1, AL627443.1, LOC124901524, LOC101929297, RAMACL, AL121935.2, ENSG00000291286, AFDN, ENSG00000235994, DACT2, DLL1, AL078605.1, ENSG00000288970, FAM157D, AC093627.3, ENSG00000249852, ENSG00000288792, PFDN4P1, MIR4656, AC092171.4, LINC02983, ENSG00000273084,
AC092171.2, PMS2, AC004895.1, CYTH3, ALG1L5P, ENSG00000241539, CCNB2P1, LOC107986768, AC011891.2, AC003986.1, TMEM196, MACC1-AS1, ABCB5, GPNMB, SNORD65C, NPY, ENSG00000290025, NFE2L3, HOXA2, HOXA9, ENSG00000278708, ENSG00000233830, TRIL, WIPF3, INMT,
INMT-MINDY4, GHRHR, SLC25A5P5, ENSG00000251999, RPS29P14, AC007350.1, LINC03013, LOC105375233, LOC124900242, GPR141BP, TRGJ1, TRGJP, TARP, ENSG00000226212, AMPH, RNU6-719P, ENSG00000270797, LINC01448, AC005537.1, LINC00957, ENSG00000285596, ENSG00000290758, GCK, MIR4657, SNORA9,
SNORA5B, ADCY1, RNU6-241P, SYSRN, AC023669.2, HMGN1P19, C7orf57, ABCA13, ENSG00000228173, ENSG00000286995, AC020743.1, IKZF1, LINC01446, EGFR-AS1, AC099681.3, FKBP9P1, LINC02848, AC092634.4, ENSG00000287699, BNIP3P44, ZNF107, ZNF273, ENSG00000226767, ENSG00000229886, ENSG00000177418,
ENSG00000291153, PMS2P4, ENSG00000223948, MIR3914-1, MIR3914-2, MIR4284, SRRM3, FGL2, ENSG00000237620, RNA5SP234, ENSG00000230617, SEMA3D, GRM3, AC005009.1, CROT, TP53TG1, ENSG00000273623, ENSG00000276185, FAM237B, AC007566.1, ENSG00000236861, COL1A2-AS1, SGCE, PEG10, RN7SKP129,
PPP1R9A-AS1, PON1, RPL21P74, CCZ1P1, ENSG00000284840, CYP3A7, CYP3A7-CYP3A51P, OR2AE1, GJC3, AC004522.3, AZGP1, ENSG00000235333, AC092849.2, VGF, MOGAT3, RNU6-1104P, ENSG00000288749, MYL10, AC005096.1, ENSG00000278586, AC073517.1, ENSG00000236848, ENSG00000289956, LHFPL3, LHFPL3-AS1,
KMT2E, ENSG00000288914, ENSG00000289360, ENSG00000250474, ENSG00000287011, SAMTOR, ENSG00000279288, ENSG00000274344, LINC02476, ENSG00000289578, LOC105375483, SSU72L6, LOC100420864, AC003975.1, AC002057.2, MIR592, ENSG00000280347, AC018638.7, GARIN1B, SPMIP1, RNY1P11, SMO, ENSG00000286722, ENSG00000238072, CPA2,
CPA5, CEP41, ENSG00000277269, MESTIT1, RNU6-1010P, ENSG00000289175, AC091736.1, AC015987.1, AC078842.1, AKR1D1, HIPK2, RNU1-58P, ADCK2, RNU6-85P, TRBV4-1, TRBV8-1, TRBV6-6, TRBV7-6, TRBV5-7, TRBV11-3, TRBV14, TRBV20-1, ENSG00000288882, TRBV28, EPHB6,
RN7SL535P, OR2F2, OR2A25, ENSG00000214035, PDIA4, ENSG00000244560, ENSG00000288997, ZNF467, ENSG00000188707, LINC00996, KCNH2, H2BK1, ENSG00000272661, WDR86, PRKAG2-AS2, YBX1P4, ENSG00000231139, RNA5SP250, LOC105375587, LOC105375614, ENSG00000233038, AC004863.1, AF067845.4, AC245187.2, LINC03021,
ENSG00000275461, LOC105377797, ANGPT2, LOC124901872, DEFA5, ENSG00000255128, ENSG00000254543, ENSG00000254367, ENSG00000254091, ENSG00000253887, SOX7-AS1, MIR1322, FAM167A-AS1, BLK, ENSG00000269954, DEFB134, ENSG00000255122, ENSG00000253496, AC079193.2, ENSG00000277466, NAT2, SORBS3, PEBP4-AS1, ENSG00000253483, ENSG00000289461,
RNU4-71P, ADAM28, AC107373.2, NEFL, ENSG00000253832, DOCK5, ENSG00000287185, ENSG00000289357, ESCO2, AC025871.3, DUSP4, ENSG00000285601, AC084262.1, ENSG00000253961, ENSG00000247134, AC067838.1, ENSG00000253610, ENSG00000219491, LNCMB2, AC091182.2, AC137579.2, AC069120.1, AC016813.1, AC067817.2, AC009630.2,
AC009630.4, AC009630.3, AC027702.1, POMK, RNU6-104P, ENSG00000276685, ENSG00000215177, RNU6-519P, RNU6-295P, ENSG00000224594, LOC101929268, ENSG00000253455, PPDPFL, LOC105375826, ENSG00000253380, ENSG00000253810, AC064807.2, ENSG00000254314, ENSG00000244159, ENSG00000253840, RP1, ENSG00000248578, MOS, ENSG00000287301, RNU4-50P,
CA8, AC068389.1, KRT8P3, RN7SKP97, AC091173.1, ENSG00000254119, ENSG00000215096, BHLHE22-AS1, LINC01299, ENSG00000285655, RNU6-1324P, LOC105375888, C8orf34, LOC107986951, AC021785.1, ENSG00000247570, PRDM14, LOC100129527, LOC105375903, ENSG00000276673, LOC124902076, ENSG00000253760, AC012533.1, FABP12, ENSG00000254151,
ENSG00000280193, AC105031.2, LOC100420845, CA1, PSKH2, ENSG00000253394, MIR4661, LOC105375638, ENSG00000268080, ENSG00000270682, RPS23P1, ENSG00000253468, KCNS2, AP003355.2, AC107909.2, AP000424.2, LINC02844, ODF1, MIR3151, ENSG00000285982, ZFPM2, RSPO2, TRMT10BP1, ENSG00000241385, LINC01609,
TNFRSF11B, MAL2-AS1, ENPP2, COL14A1, ENSG00000272502, ENSG00000255364, AC090198.1, MTSS1, ENSG00000255313, AC100858.4, LOC105375747, LINC00861, ENSG00000250563, LOC101927657, AC084116.1, RNU6-869P, AC018714.2, CASC8, MIR1204, ENSG00000258417, KCNQ3, TG, ENSG00000261220, AC133634.1, ENSG00000254313,
LOC101927822, LOC105375775, RNU6-144P, PEG13, AC107375.1, RNA5SP278, GPR20, ENSG00000289477, LY6S-AS1, GPIHBP1, AC067930.1, AC105219.3, MAPK15, ENSG00000254973, EPPK1, MIR6847, SCRT1, TMEM276-ZFTRAF1, GPT, AF235103.3, ENSG00000254618, DOCK8-AS1, RNU6-1073P, ENSG00000281769, DMRT2,
GLIS3, MIR101-2, AL158147.1, ENSG00000237553, ACTG1P14, LURAP1L, CDCA4P1, CER1, FREM1, AL512643.2, RNU6-246P, AL158206.1, SLC24A2, AL158077.2, IFNWP19, IFNE, MIR31, CDKN2A, LINGO2, ENSG00000232203, SPINK4, SUGT1P1, CYP4F26P, ENSG00000231991, AL356489.3,
ENSG00000226801, ENSG00000228352, ENSG00000279336, RNA5SP282, AL589645.1, GLULP4, SYF2P2, ENSG00000244213, ENSG00000235619, CIMIP2B, RGP1, SPAG8, MIR4540, PAX5, ENSG00000289295, CNTNAP3, FRG1HP, MIR4477A, ENSG00000286916, ENSG00000287800, LOC124906869, FRG1JP, ENSG00000279706, AL161457.1, ENTREP1,
CFAP95, CFAP95-DT, LINC01474, AL451127.2, LNCARSR, RNU4-29P, ENSG00000235298, NTRK2, GAS1RR, AL353752.2, ENSG00000237747, ENSG00000275017, AL390791.1, GADD45G, SYK, ENSG00000225551, AL390760.1, MIRLET7D, FBP2, MIR2278, MIR6081, AL161729.2, HSD17B3, ENSG00000289356, MIR1302-8,
RNU6-918P, TRIM14, SEPTIN7P7, RN7SL794P, ACNATP, ENSG00000289987, ACTL7A, EPB41L4B, PALM2AKAP2-AS1, MIR7702, ENSG00000259953, RN7SL57P, ENSG00000250068, WDR31, AL162727.1, ORM1, TEX48, ENSG00000230284, TNFSF15, TNFSF8, ENSG00000274755, LOC107987014, RN7SL181P, GGTA1, TTLL11,
MIR600, MIR601, AC006450.1, AL162724.1, FXNP2, ST6GALNAC4, AL360268.2, MIR219A2HG, ODF2-AS1, AL356481.3, ENSG00000251184, ENSG00000204055, AL353803.2, PTGES, GPRACR, MIR6856, PRDM12, QRFP, ENSG00000285287, SNORD62B, ENSG00000230289, UCK1, AL160271.2, CFAP77, AL445645.1,
ADAMTSL2, MIR3689C, MIR3689A, LCN9, ENSG00000279813, LCN6, MIR6722, PTGDS, ENSG00000284341, LRRC26, MIR3621, CIMIP2A, BX255925.1, ENTPD8, MT-TF, MT-TV, MT-RNR2, MT-RNR1, MT-ND5, MT-TH, MT-TS2, MT-TL2, MT-ND6, MT-CYB, MT-TE,
MT-TT, MT-TP, IL3RA, ENSG00000236017, GYG2, RNU6-114P, PRKX, MIR651, ANOS1, ENSG00000291314, ENSG00000288817, LINC02154, LINC01203, ENSG00000226536, PPEF1-AS1, RN7SL48P, ENSG00000275800, MAP7D2, AL807740.1, RN7SKP183, ENSG00000289084, PCYT1B, ARX, ENSG00000233403, RNU1-142P,
MIR3915, SRPX, LOC124905176, FTLP16, AF241728.1, FUNDC1, AC136489.1, ENSG00000215286, AL591503.1, SSX1, LOC791091, ENSG00000279422, SYP-AS1, AC232271.1, AKAP4, FGD1, MTCO1P52, ENSG00000231947, PAGE5, USP51, ENSG00000288739, AL034397.2, MIR676, DLG3, DLG3-AS1,
TEX11, CXCR3, NHSL2, CITED1, XIST, ENSG00000278039, ENSG00000223650, DDX3P2, MIR421, MIR374B, MIR374C, ENSG00000273974, ENSG00000275254, ENSG00000275625, NEXMIF, TRAPPC13P1, TENT5D, CHMP1B2P, Z83818.2, PABPC5, PABPC5-AS1, ENSG00000235425, ARMCX4, TMEM31, RAB9B,
FAM199X, NRK, RNF128, ENSG00000204053, MIR652, CAPN6, TRPC5, RTL4, ENSG00000271400, AMOT, LOC124905291, ENSG00000241743, PLS3-AS1, CT83, ENSG00000238066, ZCCHC12, ENSG00000227864, SEPTIN6, ENSG00000279601, SNORA69, RHOXF1P2, RNU7-69P, ENSG00000237331, RNU6-122P, TENM1,
ENSG00000232599, MTND4LP1, MTND4P24, ENSG00000274631, SLC25A14, ENSG00000274775, ENSG00000290740, GPC4, ENSG00000227008, MIR106AHG, MIR503, ENSG00000223749, RPL21P133, ENSG00000228372, INTS6L, INTS6L-AS1, RNU6-320P, LINC00892, ENSG00000225400, AL683813.1, RBMX, FGF13, ENSG00000234748, TMEM185A, RNU6-383P,
GPR50-AS1, PRRG3, CSAG1, MAGEA12, CSAG4, ATP2B3, RPL18AP16, RENBP, AC245140.3, RN7SL697P, EEF1A1P31, IL9R, RNU6-1334P, NLGN4Y-AS1, TXLNGY, BCORP1
